Organism: Homo sapiens
Source: Harmonizome dataset GO Molecular Function Annotations 2015
Set type: molecular function

Genes (8):
- ATR (ATR checkpoint kinase)
- MLH1 (mutL homolog 1)
- MSH2 (mutS homolog 2)
- MSH6 (mutS homolog 6)
- MUTYH (mutY DNA glycosylase)
- PCNA (proliferating cell nuclear antigen)
- PMS2 (PMS1 homolog 2, mismatch repair system component)
- TREX1 (three prime repair exonuclease 1)

Gene list: mismatch repair complex binding
Interacting selectively and non-covalently with a mismatch repair complex. (Gene Ontology, GO_0032404)
Link: http://amigo.geneontology.org/amigo/term/GO:0032404
